Organism: Homo sapiens
Source: Enrichr library PFOCR Pathways 2023
Set type: genes read from a pathway figure of a published paper
Resource: https://pfocr.wikipathways.org/

Genes (9):
- KRAS (KRas proto-oncogene, GTPase)
- BCL2 (BCL2 apoptosis regulator)
- PIK3C3 (phosphatidylinositol 3-kinase catalytic subunit type 3)
- TSC2 (TSC complex subunit 2)
- TP53 (tumor protein p53)
- TSC1 (TSC complex subunit 1)
- RHEB (Ras homolog, mTORC1 binding)
- GRB2 (growth factor receptor bound protein 2)
- UVRAG (UV radiation resistance associated)

Set: PMC5527946 F1
Study: PMC5527946
